Gene set: regulation of neutrophil activation
Species: Homo sapiens
Database: Harmonizome dataset GO Biological Process Annotations 2025
Description: Any process that modulates the frequency, rate or extent of neutrophil activation. (Gene Ontology, GO_1902563)
Link: http://amigo.geneontology.org/amigo/term/GO:1902563
Set type: biological process
Association: gene-biological process associations from curated gene annotations
Measurement: association by literature curation

Genes (10):
- IL16 (interleukin 16)
- SRC (SRC proto-oncogene, non-receptor tyrosine kinase)
- PTPN6 (protein tyrosine phosphatase non-receptor type 6)
- CD300A (CD300a molecule)
- PLA2G2A (phospholipase A2 group IIA)
- PLPP6 (phospholipid phosphatase 6)
- PTPN11 (protein tyrosine phosphatase non-receptor type 11)
- CLEC12A (C-type lectin domain family 12 member A)
- GRN (granulin precursor)
- FCGR2B (Fc gamma receptor IIb)
